Gene-disease associations from all sources, text mining included, DisGeNET
Organism: Homo sapiens

Deafness, Autosomal Dominant 11: MYO7A
Deafness, Autosomal Dominant 12: TECTA, MYO7A
Deafness, Autosomal Dominant 15: POU4F3
Deafness, Autosomal Dominant 20: ACTG1
Deafness, Autosomal Dominant 28: GRHL2
Deafness, Autosomal Dominant 2A: KCNQ4
Deafness, Autosomal Dominant 2B: GJB3, SMIM12
Deafness, Autosomal Dominant 36: TMC1
Deafness, Autosomal Dominant 39, with Dentinogenesis Imperfecta 1: DSPP
Deafness, Autosomal Dominant 3B: GJB6
Deafness, Autosomal Dominant 4: MYH14, CEACAM16
Deafness, Autosomal Dominant 44: CCDC50, COL11A2
Deafness, Autosomal Dominant 48: MYO1A
Deafness, Autosomal Dominant 9: COCH, COL11A2, DIAPH1, MYO7A
Deafness, Autosomal Recessive 10: TMPRSS3, TFF1, UBASH3A
Deafness, Autosomal Recessive 12: CDH23, ATP2B2, GJB2, C10orf105
Deafness, Autosomal Recessive 16: STRC, CKMT1B, TMPRSS3
Deafness, Autosomal Recessive 18: USH1C
Deafness, Autosomal Recessive 1b: GJB6, GJB2
Deafness, Autosomal Recessive 21: TECTA
Deafness, Autosomal Recessive 22: OTOA
Deafness, Autosomal Recessive 23: PCDH15
Deafness, Autosomal Recessive 28: TRIOBP, TRIO
Deafness, Autosomal Recessive 3: MYO15A
Deafness, Autosomal Recessive 30: MYO3A
Deafness, Autosomal Recessive 37: MYO6
Deafness, Autosomal Recessive 53: COL11A2, DCDC2
Deafness, Autosomal Recessive 67: LHFPL5
Deafness, Autosomal Recessive 7: TMC1
Deafness, Autosomal Recessive 79: TPRN
Deafness, Autosomal Recessive 9: OTOF, FER, GJB2, TMPRSS3, STRC
Deafness, Congenital Heart Defects, and Posterior Embryotoxon: JAG1
Deafness, Congenital, and Onychodystrophy, Autosomal Dominant: ATP6V1B2
Deafness, Congenital, with Inner Ear Agenesis, Microtia, and Microdontia: FGF3, FOLR1, NT5E
Deafness, Sensorineural, And Male Infertility: STRC, CATSPER2, CKMT1B
Deafness, Sensorineural, with Hypertrophic Cardiomyopathy: MYO6
Deafness, autosomal dominant nonsyndromic sensorineural 17: MYH9
Deafness, autosomal dominant nonsyndromic sensorineural 22: MYO6
Deafness, congenital onychodystrophy, recessive form: TBC1D24
Deafness, prelingual, profound (affects all frequencies): EPS8
